Organism: Mus musculus
Source: miEAA, miRTarBase mature

microRNAs (13):
mmu-miR-3104-3p, mmu-miR-692, mmu-miR-3082-5p, mmu-miR-1199-5p, mmu-miR-3473c, mmu-miR-3089-5p, mmu-miR-1195, mmu-miR-665-3p, mmu-miR-139-5p, mmu-miR-343, mmu-miR-764-5p, mmu-miR-759, mmu-miR-5135

microRNA set: Sema3e
